Organism: Drosophila melanogaster
Source: FlyEnrichr library GO Biological Process GeneRIF Predicted zscore
Set type: genes predicted for the term from their co-expression with genes already linked to it

Genes (31):
- aop (anterior open)
- aux (auxilin)
- Bub1 (Bub1 kinase)
- E2f1 (E2F transcription factor 1)
- east (enhanced adult sensory threshold)
- fs(1)h (female sterile (1) homeotic)
- H (Hairless)
- hang (hangover)
- hep (hemipterous)
- InR (Insulin-like receptor)
- kibra (kibra)
- kis (kismet)
- kuz (kuzbanian)
- larp (La related protein)
- mask (multiple ankyrin repeats single KH domain)
- mld (molting defective)
- nej (nejire)
- Nup153 (Nucleoporin 153kD)
- Nup98-96 (Nucleoporin 98-96kD)
- Pak3 (Pak3)
- Prosap (prosap)
- scny (scrawny)
- shn (schnurri)
- Spc105R (Spc105-related)
- sqd (squid)
- Ssu72 (Ssu72 CTD phosphatase)
- Tlk (Tousled-like kinase)
- Trf2 (TATA box binding protein-related factor 2)
- trr (trithorax-related)
- wge (winged eye)
- wts (warts)

Gene set: protein targeting to membrane (GO:0006612)
